GO term: androgen catabolic process
Species: Sus scrofa
Database: Gene Ontology annotations
Description: The chemical reactions and pathways resulting in the breakdown of androgens, C19 steroid hormones that can stimulate the development of male sexual characteristics.
Identifier: GO:0006710
Synonyms: androgen breakdown; androgen catabolism; androgen degradation
Parent terms: is a steroid catabolic process; is a androgen metabolic process; is a hormone catabolic process
Aspect: biological process
Evidence codes: IEA electronic annotation

Genes annotated directly (2):
- HSD17B11 (hydroxysteroid 17-beta dehydrogenase 11): involved in, IEA
- SPP1 (secreted phosphoprotein 1): involved in, IEA
